Disease: familial lipase maturation factor 1 deficiency
Species: Danio rerio
Database: Alliance of Genome Resources disease annotations
Description: A familial chylomicronemia syndrome characterized by hypertriglyceridemia, chylomicronemia, and decreased lipase activity that has material basis in homozygous mutation in the LMF1 gene on chromosome 16p13.3.
Identifier: DOID:0111422
Synonyms: combined lipase deficiency; familial LMF1 deficiency; lipoprotein lipase deficiency with hepatic triglyceride lipase deficiency; LMF1-related condition; LMF1-RELATED DISORDERS; Lpl And Hl Deficiency
Parent terms: is a autosomal recessive disease; is a familial chylomicronemia syndrome
Evidence codes: IEA electronic annotation

Associated genes (1):
- lmf1 (lipase maturation factor 1): implicated via orthology, IEA based on LMF1 (Hsa)
